Organism: Homo sapiens
Source: KEA3, PhosphoNetworks.rawKSI library
Content: substrates found on protein microarrays (PhosphoNetworks)

Substrates (22):
CSRP3, PAGE4, SIK1, TRIM24, SOX10, WDR45B, PRPF3, MDFI, SFMBT1, MTA1, OTUD7B, LETM1, PRKACA, RAP1A, HIPK1, SNRNP70, AFF4, XRCC1, MYRF, PLK1, EEF1D, EZH1

Kinase: OXSR1 (oxidative stress responsive kinase 1)
